GO term: detection of nodal flow
Species: Rattus norvegicus
Database: Gene Ontology annotations
Description: The series of events by which an endogenous stimulus is received by a cilium on a cell and converted to a molecular signal contributing to left/right asymmetry.
Identifier: GO:0003127
Parent terms: is a cellular response to endogenous stimulus; part of determination of left/right symmetry
Aspect: biological process
Evidence codes: ISO sequence orthology

Genes annotated directly (2):
- Tmem107 (transmembrane protein 107): acts upstream of or within, ISO
- Pkd1l1 (polycystin 1 like 1, transient receptor potential channel interacting): involved in, ISO
